GO term: tryptophan transport
Species: Arabidopsis thaliana
Database: Gene Ontology annotations
Description: The directed movement of tryptophan, 2-amino-3-(1H-indol-3-yl)propanoic acid, into, out of or within a cell, or between cells, by means of some agent such as a transporter or pore.
Identifier: GO:0015827
Parent terms: is a amino acid transport; is a aromatic amino acid transport
Aspect: biological process
Evidence codes: IDA direct assay

Genes annotated directly (1):
- AAP6 (amino acid permease 6): acts upstream of or within, IDA PMID:12148530
